Organism: Saccharomyces cerevisiae S288C
Source: Saccharomyces Genome Database phenotype annotations

Genes whose perturbation gives this phenotype (5):
- ADO1 (adenosine kinase): null, classical genetics PMID:19324962
- POP2 (CCR4-NOT core DEDD family RNase subunit POP2): null, classical genetics PMID:19324962
- SKI2 (SKI complex RNA helicase subunit SKI2): null, classical genetics PMID:19324962
- SKI3 (SKI complex subunit tetratricopeptide repeat protein SKI3): null, classical genetics PMID:19324962
- XRN1 (chromatin-binding exonuclease XRN1): null, classical genetics PMID:19324962

Phenotype: resistance to chemicals: increased (cordycepin))
Parent terms: is a resistance to chemicals: increased
